Organism: Rattus norvegicus
Source: Gene Ontology annotations
Aspect: molecular function
Evidence codes: IBA biological aspect of ancestor; IDA direct assay; IEA electronic annotation; ISO sequence orthology; ISS sequence or structural similarity; TAS traceable author statement

Genes annotated directly (9):
- Crcp (CGRP receptor component): enables, ISS; ISO
- Polr1a: contributes to, IDA PMID:9422795; IBA | enables, IEA; ISO
- Polr1b: contributes to, IDA PMID:9422795; IBA | enables, IEA; ISO
- Polr2a: contributes to, IBA | enables, IEA; ISO
- Polr2b: contributes to, IBA | enables, IEA; ISO
- Polr2f: contributes to, IBA | enables, TAS PMID:10393248; IEA
- Polr3a: contributes to, IBA | enables, IEA; ISO
- Prim1 (DNA primase subunit 1): enables, IEA; IBA; ISO
- Prim2 (DNA primase subunit 2): contributes to, ISS; IEA; ISO

Genes annotated directly: contributes to, IBA | enables, IEA (8):
Polr2sl1, LOC120098305, Polr2l, Polr1h, Polr2c, Polr2h, Polr2e, Polr2j

Genes annotated directly: enables, IEA; ISO (4):
- Polr3b
- Polr3h
- Polrmt
- Primpol

Genes annotated directly: enables, IEA (6):
- LOC134479640 (DNA primase small subunit)
- Polr1c
- Polr1d
- Polr2i
- Polr2k
- Polr3k

GO term: DNA-directed RNA polymerase activity
Catalysis of the reaction: nucleoside triphosphate + RNA(n) = diphosphate + RNA(n+1). Utilizes a DNA template, i.e. the catalysis of DNA-template-directed extension of the 3'-end of an RNA strand by one nucleotide at a time. Can initiate a chain 'de novo'.
Identifier: GO:0003899
Parent terms: is a 5'-3' RNA polymerase activity
